MP_DECREASED_TIBIALIS_ANTERIOR_WEIGHT
Mus musculus, MSigDB 2026.2.Mm, Mammalian Phenotype Ontology

redcution in the weight of the muscle of the shin that is responsible for dorsiflexion and inversion of the foot

Exact source: MP:0009428

Members (7):
H6pd Zfp106 Lncpint Selenon Mtm1 Apobec2 Gars1
